# Enterovirus A VP1 (1D)

Organism: Homo sapiens
Source: Enrichr library Virus-Host PPI P-HIPSTer 2020
Set type: human proteins that interact, or are predicted to interact, with a virus or viral protein
Resource: http://phipster.org/

Genes (24):
VCAM1, STAT1, EZR, SRC, CD8A, SRPK2, YWHAH, NPM1, ATP1B1, YWHAQ, SFN, FN1, BRCA1, YWHAE, CSNK2A1, YWHAZ, ATM, YWHAG, UBC, STAT3, GRB2, FASLG, ARHGEF4, YWHAB
